Set: aerobic respiration (GO:0009060)
Species: Caenorhabditis elegans
Database: WormEnrichr library GO Biological Process GeneRIF Predicted zscore
Set type: genes predicted for the term from their co-expression with genes already linked to it

Genes (200):
W03G11.4, sup-37, unc-82, ldb-1, peb-1, abts-3, C02B10.3, F33G12.6, somi-1, nhr-1, unc-44, unc-115, aex-3, shn-1, F11D5.1, lit-1, hlb-1, zfh-2, sem-4, deb-1, unc-2, plx-2, kin-1, clc-6, frm-2,
K02A6.3, R05G6.10, nhr-46, R03H10.2, F54E4.3, jph-1, nep-21, tax-6, dsh-1, camt-1, C11E4.6, tmc-2, cnb-1, syd-9, kin-29, jmjd-3.1, smp-1, Y67D8C.9, T13H5.1, pef-1, ceh-20, tpa-1, clc-8, unc-49, rig-3,
unc-43, fmil-1, egl-30, nhr-43, scd-1, elt-3, ZK287.1, dep-1, acy-3, nhr-45, uig-1, T14B1.1, dlk-1, F32B5.7, sma-9, asd-2, lim-9, C29H12.6, cpna-5, atgp-1, kin-2, mig-39, fln-2, plc-1, unc-70,
sek-1, nhr-3, ftt-2, fbxl-1, vhp-1, gid-2, pde-4, lin-17, frm-3, C34F6.10, F57A8.1, rrc-1, pros-1, lin-14, F43B10.1, mapk-15, unc-13, rhgf-1, T28D6.4, F42C5.9, slo-1, T19C4.1, lgc-39, inx-5, che-12,
gfrl-1, pes-4, H10E21.5, hda-4, unc-73, sdpn-1, syd-1, nhr-14, unc-103, F28E10.1, wdr-62, egal-1, miz-1, attf-4, klp-4, sup-12, spv-1, ddr-2, snf-1, pitp-1, F14B8.5, vab-3, zag-1, unc-112, zfp-1,
bug-1, apl-1, tmem-184, egl-44, lin-59, exc-5, dre-1, mig-10, F26F12.3, ttbk-7, tsp-14, K05F1.6, magu-2, F10E7.9, Y64G10A.7, T19C3.4, sym-2, nsy-4, C17H11.6, daf-19, dyc-1, unc-14, ZC443.3, B0198.3, ptp-1,
ceh-6, unc-18, pan-1, bam-2, soc-2, alg-1, rgs-1, klc-2, rgl-1, R07G3.8, egl-19, let-60, lrch-1, gmeb-1, ZC190.4, arrd-25, efn-2, spc-1, F10G8.8, F57G12.1, unc-83, ptp-3, gly-6, lin-2, sad-1,
inx-1, daf-5, F28C1.3, hlh-30, K09F5.6, H11E01.3, ctbp-1, mab-31, unc-36, C14A4.12, lron-3, dnj-20, madd-2, nlr-1, exc-7, acy-1, dnbp-1, ttyh-1, toca-1, unc-9, hif-1, W06H8.6, unc-53, inx-13, nrx-1
